Relations of Homo sapiens TDRD5 in MSigDB transcription factor motif sets, through Pathway Commons

TDRD5 has its expression controlled by FOXO1; FOXO4; GATA1; GFI1; MECOM; MYOD1; ONECUT1; PAX4; POU1F1; POU2F1; POU3F2; SRY.